Organism: Homo sapiens
Source: Harmonizome dataset Pathway Commons Protein-Protein Interactions
Set type: interacting protein
Association: protein-protein associations from low-throughput or high-throughput protein-protein interaction data
Measurement: association by data aggregation

Genes (1):
- TENT5A (terminal nucleotidyltransferase 5A)

Set: TBX4
T-box 4. This gene is a member of a phylogenetically conserved family of genes that share a common DNA-binding domain, the T-box. T-box genes encode transcription factors involved in the regulation of developmental processes. This gene is the human homolog of mouse Tbx4, which is closely linked to Tbx2 on mouse chromosome 11. Similarly this gene, like TBX2, maps to human chromosome 17. Expression studies in mouse and chicken show that Tbx4 is expressed in developing hindlimb, but not in forelimb buds, suggesting a role for this gene in regulating limb development and specification of limb identity. [provided by RefSeq, Jul 2008] (NCBI Entrez Gene Database, 9496)
Link: http://www.ncbi.nlm.nih.gov/gene/9496
